Gene list: positive regulation of myelination
Species: Homo sapiens
Database: Harmonizome dataset GO Biological Process Annotations 2025
Description: Any process that activates or increases the frequency, rate or extent of the formation of a myelin sheath around nerve axons. (Gene Ontology, GO_0031643)
Link: http://amigo.geneontology.org/amigo/term/GO:0031643
Set type: biological process
Association: gene-biological process associations from curated gene annotations
Measurement: association by literature curation

Genes (14):
CDK18 QKI ITGAX TNFRSF1B EGR2 DICER1 RNF10 NCMAP CST7 TENM4 MYRF TPPP NRDC PARD3
